JRKL (JRK like)
Homo sapiens, ChEA3 tissue library, pancreas

Content: genes co-expressed with the factor in samples of this tissue

Co-expressed genes (300):
RP11-453E17.3 TRMT1L GTF2A1 SRP68 NFYA CTD-2514C3.1 POLR3B USP32 OSBP MED1 OR2C3 TSLIG3A PICALM AC009237.11 AP2B1 CTR9 CSTF2T IQGAP1 HNRNPH3 GOLPH3L SDCBP ASXL2 RALGAPB HNRNPUL2 POT1
PARP4 KLHL12 SYPL1 CLINT1 DLST TRIM25 AHCYL1 SERINC3 GMCL1 BBS10 TMEM87B PIK3CA NEK7 TFCP2 C21orf140 GMPR2 MTMR2 CDC73 IFNAR1 DCAF1 BIVM-ERCC5 EPRS1 OXSR1 PPP2R5E C6orf62
AIDA FKTN PAPOLA ATP2C1 TSLIG3B COPA PI4K2B AF186192.5 HADHA ACTR2 ACSL4 INSIG2 RP11-258C19.4 RP11-266K4.1 NOMO2 IGLV5-52 RPE CTA-253N17.1 VIPAS39 INTS7 SEPTIN2 BLZF1 PDP1 ZNF501 LYSMD1
TM7SF3 MAPK1 ADAM9 HIF1AN WASHC5 FAR1 RP11-73B2.6 RAD21 RP11-677M14.5 PSEN1 SACM1L OR6E1P SEPHS2 COPB2 EHF IPO8 IPO5 CAPRIN1 TTI1 RP11-266L9.6 FPGT ABRAXAS2 PITPNB TTC4 NDRG3
RPL23AP42 DYNC1I2 STAU1 RALB AL022345.7 RAB6A PUM2 HNRNPUL2-BSCL2 ALKBH8 AC011330.5 SPTLC1 PLPBP PTCHD3P1 ZNF45 DCAF17 KCTD21 VPS35 NBR1 TWSG1 METAP1 ADSS2 NSF API5 XXBAC-BPG181B23.6 UQCRC2
HEATR6 TIGD7 RAG1 OSTCP1 RP11-554D14.4 ZNF449 PIGV ZKSCAN4 ZNF146 IMMT MMGT1 HSD3BP5 RP11-835E18.4 CNOT6 THNSL1 ZFP91 ACBD3 METTL13 SEPTIN10 PTGFR UGP2 UBE2Z STRN PALB2 PGD
CREB1 RAB10 MED20 RPN2 METTL4 EMC2 KPNA1 CD59 TEX261 MCMBP GANAB WDCP DDX23 NRP1 ARNT ZFP62 C2orf42 RNF121 ITGA2 IARS2 AKAP3 SETD3 RP11-730A19.9 CAP1 GSPT1
MSL2 SUPT16H TMX2P1 RNF20 AC018892.3 PIK3R4 GPD2 PLRG1 RIMOC1 PDS5A RMI1 OSMR EDEM1 NRDC FTSJ3 ADAR LDAH YWHAB GABPA PEX12 RB1 ZNF512 TDRKH VAPB SLC30A6
STT3A FAM168A GPR107 MRPL42P4 GNG12 EFR3A RP11-1021O19.2 CASC3 CYP39A1 PTPRK SNX6 DIAPH1 UTP25 HADHB CD2AP ACVR1 PARP1 TRPA1 NOMO1 BTRC RCOR1 HMGN4 NOP9 SMARCAL1 TDP2
EXOC1 HDAC1 UHMK1 ATRN MAT2B ATP7A VIRMA FAM3C2P CS FAM91A1 GAPDHP22 CCDC121 SLC25A24 ERI2 GOPC TARDBP EHHADH ARMH3 PPP4R3B G3BP1 APEX1 MTM1 CAB39 PTER TIGD2
TAF15 BLTP2 GBA1 GPBP1L1 NOTCH2 SLFN11 NUS1 ADIPOR2 ADO TMLHE CAPN2 RP11-443P15.2 CTC-429P9.4 OPN3 TGOLN2 TGFA CCDC6 CPNE3 EPS8 ZBTB38 CGGBP1 SLC71A2 HSD17B4 CLDN16 POLDIP3
ZNF137P CCDC47 RPRD1B GALNT3 NUP160 CMPK1 ZFP1 HPS3 NFE2L2 RTN3 GLE1 ATP1A1 FZD6 EFCAB14 CCRL2 CNOT1 PDCD6IP POLR1B LARP4 CHMP7 MARS2 TOP1 SAP30L DNAJB4 KCTD9
